# DEMECOLCINE

Organism: Homo sapiens
Source: DGIdb

Targets (6):
- GFAP (glial fibrillary acidic protein): NCI
- AR (androgen receptor): DTC
- PAX8 (paired box 8): DTC
- SGSM3 (small G protein signaling modulator 3): TTD
- NR0B1 (nuclear receptor subfamily 0 group B member 1): DTC
- GMNN (geminin DNA replication inhibitor): DTC
